microRNA set: IL5RA
Species: Homo sapiens
Database: miEAA, miRTarBase mature

microRNAs (22):
- hsa-miR-6827-5p
- hsa-miR-8485
- hsa-miR-539-3p
- hsa-miR-6871-5p
- hsa-miR-4768-5p
- hsa-miR-7110-3p
- hsa-miR-4300
- hsa-miR-6817-3p
- hsa-miR-31-5p
- hsa-miR-603
- hsa-miR-6726-5p
- hsa-miR-3941
- hsa-miR-920
- hsa-miR-329-3p
- hsa-miR-485-3p
- hsa-miR-5591-5p
- hsa-miR-505-5p
- hsa-miR-6833-3p
- hsa-miR-6873-3p
- hsa-miR-6090
- hsa-miR-362-3p
- hsa-miR-6809-3p
